GO term: Cul2-RING ubiquitin ligase complex
Species: Gallus gallus
Database: Gene Ontology annotations
Description: A ubiquitin ligase complex in which a cullin from the Cul2 subfamily and a RING domain protein form the catalytic core; substrate specificity is conferred by an elongin-BC adaptor and a SOCS/BC box protein.
Identifier: GO:0031462
Synonyms: CDL2 complex; CRL2 complex; cullin-RING ligase 2
Parent terms: is a cullin-RING ubiquitin ligase complex
Aspect: cellular component
Evidence codes: IBA biological aspect of ancestor; IEA electronic annotation; ISS sequence or structural similarity

Genes annotated directly (10):
- ARIH1 (ariadne RBR E3 ubiquitin protein ligase 1): colocalizes with, IEA
- ELOB (elongin B): part of, IBA; IEA
- FEM1B (fem-1 homolog B): part of, IEA; ISS
- KLHDC10 (kelch domain containing 10): is active in, IEA
- KLHDC2 (kelch domain containing 2): is active in, IEA
- KLHDC3 (kelch domain containing 3): is active in, IEA
- LOC100859602 (zinc finger SWIM domain-containing protein 6-like): part of, IBA
- ZER1 (zyg-11 related cell cycle regulator): part of, IBA; IEA
- ZSWIM6 (zinc finger SWIM-type containing 6): part of, IBA
- ZSWIM8 (zinc finger SWIM-type containing 8): part of, IBA

Genes annotated directly: part of, IEA (10):
APPBP2, ASB4, CUL2, VHL, FEM1A, RBX1, FEM1C, COMMD1, GLMN, LRR1
